INTS2
Homo sapiens, miEAA, NPInter mature

microRNAs (57):
- hsa-miR-10a-3p
- hsa-miR-1226-3p
- hsa-miR-1288-3p
- hsa-miR-1297
- hsa-miR-130b-3p
- hsa-miR-148a-3p
- hsa-miR-16-1-3p
- hsa-miR-16-2-3p
- hsa-miR-195-3p
- hsa-miR-200a-3p
- hsa-miR-200b-3p
- hsa-miR-21-3p
- hsa-miR-2117
- hsa-miR-216a-3p
- hsa-miR-216b-5p
- hsa-miR-22-3p
- hsa-miR-26a-2-3p
- hsa-miR-26b-3p
- hsa-miR-28-3p
- hsa-miR-299-3p
- hsa-miR-302a-3p
- hsa-miR-302b-3p
- hsa-miR-30a-3p
- hsa-miR-30b-3p
- hsa-miR-30c-1-3p
- hsa-miR-30d-3p
- hsa-miR-30e-3p
- hsa-miR-31-3p
- hsa-miR-3161
- hsa-miR-3163
- hsa-miR-3166
- hsa-miR-3169
- hsa-miR-338-3p
- hsa-miR-340-5p
- hsa-miR-346
- hsa-miR-3681-3p
- hsa-miR-376c-3p
- hsa-miR-4272
- hsa-miR-4282
- hsa-miR-4288
- hsa-miR-4465
- hsa-miR-494-3p
- hsa-miR-498-5p
- hsa-miR-520g-3p
- hsa-miR-520h
- hsa-miR-548a-3p
- hsa-miR-548e-3p
- hsa-miR-548f-3p
- hsa-miR-569
- hsa-miR-570-3p
- hsa-miR-616-3p
- hsa-miR-627-5p
- hsa-miR-629-3p
- hsa-miR-632
- hsa-miR-654-3p
- hsa-miR-888-3p
- hsa-miR-944
